PCBP1 (poly(rC) binding protein 1) (part 2 of 5)
Homo sapiens, GTRD 20.06

Method: at least one ChIP-seq meta-cluster of the factor in the promoter, -1000 to +100 bp from the transcription start site

Bound genes, continued:
CTNNA1, CTNNA1-AS1, CTNNA2, CTNNB1, CTNNBIP1, CTNNBL1, CTNND1, CTNND2, CTNS, CTPS1, CTR9, CTRB1, CTSA, CTSB, CTSC, CTSD, CTSF, CTSH, CTSV, CTSZ, CTTN, CTTNBP2NL, CTU1, CTU2, CTXN1,
CU104787.1, CUEDC1, CUEDC2, CUL1, CUL2, CUL3, CUL4A, CUL4B, CUL5, CUL7, CUL9, CUTA, CUTC, CUX1, CWC15, CWC22, CWC25, CWC27, CWF19L1, CWH43, CXADR, CXCL1, CXCL12, CXCL16, CXCL2,
CXCL3, CXCR4, CXorf58, CXXC1, CXXC4, CXXC5, CXXC5-AS1, CYB561, CYB561A3, CYB561D1, CYB561D2, CYB5A, CYB5B, CYB5D1, CYB5D2, CYB5R1, CYB5R2, CYB5R3, CYB5R4, CYBA, CYBC1, CYBRD1, CYC1, CYCS, CYFIP1,
CYFIP2, CYGB, CYLD, CYP11A1, CYP1A1, CYP20A1, CYP24A1, CYP26A1, CYP26B1, CYP27A1, CYP2E1, CYP2R1, CYP2W1, CYP46A1, CYP4F12, CYP4V2, CYP51A1, CYP51A1-AS1, CYREN, CYRIB, CYS1, CYTH1, CYTH2, CYTH3, CYTL1,
CYYR1, CZIB, CZIB-DT, D2HGDH, DAAM1, DAAM2, DAB1, DAB2, DAB2IP, DACT1, DACT3-AS1, DAG1, DAGLA, DAGLB, DALRD3, DANCR, DAO, DAP, DAP-DT, DAP3, DAPK1, DAPK3, DARS1, DARS1-AS1, DAXX,
DAZAP1, DAZAP2, DBF4, DBI, DBIL5P, DBN1, DBNDD1, DBNDD2, DBNL, DBP, DBX2, DCAF1, DCAF11, DCAF12, DCAF13, DCAF15, DCAF16, DCAF17, DCAF4, DCAF5, DCAF6, DCAF7, DCAF8, DCAKD, DCBLD1,
DCBLD2, DCDC1, DCHS1, DCHS2, DCK, DCLK2, DCLRE1B, DCLRE1C, DCP1A, DCP1B, DCPH1, DCTD, DCTN1, DCTN2, DCTN5, DCTN6, DCTN6-DT, DCTPP1, DCUN1D1, DCUN1D2, DCUN1D3, DCUN1D4, DCUN1D5, DCXR, DCXR-DT,
DDA1, DDAH2, DDB1, DDB2, DDHD1, DDHD1-DT, DDHD2, DDIT3, DDIT4, DDN, DDO, DDOST, DDR1, DDX1, DDX11, DDX11-AS1, DDX11L17, DDX11L5, DDX18, DDX19A, DDX19A-DT, DDX19B, DDX21, DDX23, DDX24,
DDX27, DDX31, DDX39A, DDX39B, DDX39B-AS1, DDX3X, DDX41, DDX42, DDX46, DDX47, DDX49, DDX5, DDX50, DDX51, DDX54, DDX55, DDX56, DDX59, DDX6, DDX60L, DEAF1, DECR1, DECR2, DEDD, DEDD2,
DEF8, DEK, DELE1, DENND10, DENND11, DENND1A, DENND1B, DENND1C, DENND2A, DENND2B, DENND2C, DENND2D, DENND3, DENND3-AS1, DENND4A, DENND4B, DENND4C, DENND6A-DT, DENR, DEPDC1, DEPDC1B, DEPDC4, DEPDC5, DEPDC7, DEPTOR,
DERA, DERL1, DERL2, DERL3, DESI1, DESI2, DET1, DEXI, DFFA, DFFB, DGAT1, DGAT2, DGAT2-DT, DGCR2, DGCR5-1, DGCR6L, DGCR8, DGKA, DGKD, DGKE, DGKH, DGKI, DGKQ, DGKZ, DGLUCY,
DGUOK, DHCR24, DHCR7, DHCR7-DT, DHDDS, DHFR, DHH-AS1, DHODH, DHPS, DHRS1, DHRS12, DHRS13, DHRS2, DHRS3, DHRS4, DHRS4-AS1, DHRS4L1, DHRS4L2, DHTKD1, DHX29, DHX30, DHX32, DHX33, DHX34, DHX35,
DHX37, DHX40, DHX57, DHX58, DHX8, DHX9, DIABLO, DIAPH1, DIAPH3, DICER1, DICER1-AS1, DIDO1, DIMT1, DIP2A, DIP2B, DIPK1A, DIPK2A, DIRC3, DIS3, DIS3L, DIS3L-AS1, DIS3L2, DISC1, DISP2, DISP3,
DIXDC1, DKK1, DKKL1, DLAT, DLC1, DLD, DLEU2, DLG1, DLG1-AS1, DLG2, DLG3, DLG4, DLG5, DLGAP1-AS5, DLGAP2, DLGAP3, DLGAP4, DLGAP4-AS1, DLGAP5, DLK2, DLL1, DLL3, DLL4, DLST, DLX1,
DLX2, DLX2-DT, DLX3, DLX4, DLX6, DMAC2, DMAC2L, DMAP1, DMC1, DMGDH, DMKN, DMPK, DMRT3, DMRTA2, DMRTB1, DMTF1, DMTF1-AS1, DMTN, DMWD, DMXL1, DNA2, DNAAF1, DNAAF10, DNAAF11, DNAAF19,
DNAAF3, DNAAF4, DNAAF4-CCPG1, DNAAF5, DNAAF8, DNAAF9, DNAH1, DNAH14, DNAH2, DNAH7, DNAH8, DNAI1, DNAI4, DNAJA1, DNAJA2, DNAJA2-DT, DNAJA4, DNAJA4-DT, DNAJB1, DNAJB11, DNAJB12, DNAJB14, DNAJB2, DNAJB4, DNAJB5,
DNAJB5-DT, DNAJB6, DNAJC1, DNAJC10, DNAJC11, DNAJC13, DNAJC14, DNAJC16, DNAJC17, DNAJC18, DNAJC2, DNAJC21, DNAJC22, DNAJC24, DNAJC25, DNAJC25-GNG10, DNAJC27, DNAJC27-AS1, DNAJC28, DNAJC3, DNAJC3-DT, DNAJC30, DNAJC4, DNAJC5, DNAJC6,
DNAJC7, DNAJC8, DNAJC9, DNAJC9-AS1, DNAL1, DNASE1, DNASE1L1, DNASE1L2, DND1, DNER, DNLZ, DNM1, DNM1L, DNM1P46, DNM2, DNMBP, DNMT1, DNMT3A, DNMT3B, DNPEP, DNPEP-AS1, DNPH1, DNTTIP1, DNTTIP2, DOC2A,
DOCK11, DOCK2, DOCK6, DOCK7, DOCK7-DT, DOCK8, DOCK9, DOHH, DOK1, DOK2, DOK4, DOK5, DOK7, DOLK, DOLPP1, DONSON, DOP1A, DOT1L, DPAGT1, DPCD, DPEP1, DPF1, DPF2, DPF3, DPH1,
DPH3, DPH5, DPH5-DT, DPH6, DPH6-DT, DPH7, DPM2, DPM3, DPP3, DPP4, DPP7, DPP9, DPY19L1, DPY19L2P2, DPY19L2P3, DPY19L2P4, DPY19L2P5, DPY19L3, DPY19L3-DT, DPY19L4, DPY30, DPYD, DPYSL2, DPYSL5, DR1,
DRAM1, DRAM2, DRAP1, DRAXIN, DRC10, DRC11, DRC3, DRC4, DRC5, DRC7, DRC8, DRC9, DRD1, DRD4, DRG2, DRGX, DROSHA, DSC2, DSCAML1, DSCC1, DSCR10, DSCR9, DSE, DSP-AS1, DST,
DSTN, DSTYK, DTD1, DTD2, DTL, DTNB, DTNBP1, DTWD1, DTWD2, DTX1, DTX3L, DTX4, DTYMK, DUOX1, DUOXA1, DUS1L, DUS2, DUS3L, DUS4L, DUSP1, DUSP10, DUSP12, DUSP13B, DUSP14, DUSP16,
DUSP18, DUSP22, DUSP28, DUSP3, DUSP4, DUSP5, DUSP6, DUSP7, DUSP9, DUT, DUT-AS1, DUX4L17, DUX4L18, DUX4L34, DVL1, DVL2, DVL3, DXO, DYDC1, DYDC2, DYM, DYNC1I1, DYNC1LI1, DYNC1LI2-DT, DYNC2H1,
DYNC2I1, DYNC2I2, DYNLL1, DYNLRB1, DYNLRB2, DYNLT1, DYNLT2, DYNLT2B, DYNLT4, DYNLT5, DYRK1A, DYRK1B, DYRK2, DYRK3, DYRK3-AS1, DYRK4, DYSF, DZANK1, DZIP1, DZIP3, E2F1, E2F2, E2F3, E2F4, E2F5,
E2F6, E2F7, E2F8, E4F1, EAF1, EAPP, EARS2, EBAG9, EBF3, EBF4, EBI3, EBLN3P, EBP, ECD, ECE1, ECE2, ECEL1, ECH1, ECHDC1, ECHDC2, ECHDC3, ECI1, ECI2, ECI2-DT, ECPAS,
ECRG4, ECSIT, ECT2, EDA, EDARADD, EDC3, EDC4, EDEM1, EDEM2, EDEM3, EDF1, EDRF1, EEA1, EED, EEF1A1, EEF1A1P23, EEF1A2, EEF1AKMT2, EEF1AKMT3, EEF1B2, EEF1D, EEF1E1, EEF1G, EEF1GP7, EEF2,
EEF2K, EEF2KMT, EEFSEC, EEIG1, EEPD1, EFCAB11, EFCAB12, EFCAB13, EFCAB14, EFCAB5, EFCAB7, EFCC1, EFEMP1, EFEMP2, EFHB, EFHC1, EFHC2, EFHD2, EFL1, EFNA1, EFNA2, EFNA3, EFNA4, EFNA4-EFNA3, EFNB2,
EFR3B, EFS, EFTUD2, EGFL7, EGFL8, EGFLAM, EGFR, EGILA, EGLN2, EGLN3, EGR1, EGR2, EGR3, EHBP1, EHBP1-AS1, EHBP1L1, EHD1, EHD2, EHD4, EHHADH, EHMT1, EHMT2, EI24, EID2B, EIF1,
EIF1B, EIF2AK1, EIF2AK2, EIF2AK3-DT, EIF2AK4, EIF2B1, EIF2B3, EIF2B4, EIF2B5, EIF2D, EIF2S2, EIF2S3, EIF3B, EIF3D, EIF3F, EIF3G, EIF3H, EIF3I, EIF3J, EIF3J-DT, EIF3L, EIF3LP3, EIF3M, EIF4A1, EIF4A2,
EIF4A3, EIF4B, EIF4BP4, EIF4E1B, EIF4E2, EIF4EBP2, EIF4EBP3, EIF4ENIF1, EIF4G1, EIF4G2, EIF4G3, EIF5, EIF5A, EIF5A2, EIF5B, EIF6, EIPR1, ELAC1, ELAC2, ELANE, ELAVL1, ELAVL3, ELF1, ELF2, ELK1,
ELK3, ELK4, ELL, ELL2, ELL3, ELMO2, ELMO3, ELMOD1, ELMOD2, ELMOD3, ELN, ELOA, ELOA-AS1, ELOB, ELOC, ELOF1, ELOVL1, ELOVL2, ELOVL2-AS1, ELOVL3, ELOVL7, ELP1, ELP2, ELP3, ELP4,
ELP5, ELP6, EMBP1, EMC1, EMC1-AS1, EMC10, EMC2, EMC3, EMC4, EMC7, EMC8, EMC9, EMD, EME1, EME2, EMG1, EMG1-1, EMILIN1, EMILIN2, EMILIN3, EML1, EML2, EML3, EML6, EMP2,
EMP3, EMX1, EMX2, EMX2OS, EN1, EN2, EN2-DT, ENAH, ENC1, ENDOD1, ENDOG, ENDOV, ENG, ENGASE, ENKD1, ENKUR, ENO1, ENO1-AS1, ENO2, ENO3, ENOPH1, ENOSF1, ENOX2, ENPP3, ENSA,
ENSG00000004866, ENSG00000064489, ENSG00000100101, ENSG00000105793, ENSG00000105889, ENSG00000111671, ENSG00000111780, ENSG00000111850, ENSG00000115239, ENSG00000116957, ENSG00000120709, ENSG00000123009, ENSG00000124224, ENSG00000124593, ENSG00000125514, ENSG00000130703, ENSG00000133961, ENSG00000137843, ENSG00000139323, ENSG00000140650, ENSG00000141858, ENSG00000141979, ENSG00000142539, ENSG00000144455, ENSG00000144785,
ENSG00000145391, ENSG00000145979, ENSG00000146521, ENSG00000148362, ENSG00000151067, ENSG00000151327, ENSG00000156273, ENSG00000157306, ENSG00000158169, ENSG00000158747, ENSG00000159216, ENSG00000159712, ENSG00000163156, ENSG00000164053, ENSG00000164616, ENSG00000165121, ENSG00000166272, ENSG00000166848, ENSG00000167774, ENSG00000167807, ENSG00000168852, ENSG00000169084, ENSG00000169093, ENSG00000170919, ENSG00000171570,
ENSG00000172974, ENSG00000175170, ENSG00000176124, ENSG00000177173, ENSG00000177337, ENSG00000177418, ENSG00000178636, ENSG00000178836, ENSG00000178882, ENSG00000180071, ENSG00000180385, ENSG00000180610, ENSG00000181135, ENSG00000181222, ENSG00000182057, ENSG00000182257, ENSG00000182621, ENSG00000184220, ENSG00000184414, ENSG00000185168, ENSG00000185960, ENSG00000186184, ENSG00000186301, ENSG00000188002, ENSG00000188086,
ENSG00000188223, ENSG00000188365, ENSG00000196096, ENSG00000196295, ENSG00000196605, ENSG00000196741, ENSG00000196826, ENSG00000196951, ENSG00000197182, ENSG00000197536, ENSG00000197912, ENSG00000197943, ENSG00000198454, ENSG00000198948, ENSG00000200084, ENSG00000203321, ENSG00000203441, ENSG00000203497, ENSG00000203546, ENSG00000203706, ENSG00000203709, ENSG00000203761, ENSG00000203804, ENSG00000204060, ENSG00000204183,
ENSG00000204188, ENSG00000204352, ENSG00000204422, ENSG00000204685, ENSG00000204709, ENSG00000204791, ENSG00000205361, ENSG00000205534, ENSG00000205622, ENSG00000205716, ENSG00000205794, ENSG00000206145, ENSG00000206417, ENSG00000206549, ENSG00000213073, ENSG00000213160, ENSG00000213297, ENSG00000213888, ENSG00000213904, ENSG00000213999, ENSG00000214077, ENSG00000214265, ENSG00000214347, ENSG00000214369, ENSG00000214439,
ENSG00000214796, ENSG00000215067, ENSG00000215154, ENSG00000215237, ENSG00000215447, ENSG00000215478, ENSG00000215493, ENSG00000215790, ENSG00000215838, ENSG00000215878, ENSG00000216560, ENSG00000216775, ENSG00000217643, ENSG00000217801, ENSG00000218018, ENSG00000218027, ENSG00000218586, ENSG00000218676, ENSG00000219926, ENSG00000220666, ENSG00000220734, ENSG00000220804, ENSG00000221857, ENSG00000221990, ENSG00000223398,
ENSG00000223473, ENSG00000223475, ENSG00000223478, ENSG00000223508, ENSG00000223635, ENSG00000223653, ENSG00000223679, ENSG00000223725, ENSG00000223734, ENSG00000223745, ENSG00000223791, ENSG00000223799, ENSG00000223935, ENSG00000223976, ENSG00000224032, ENSG00000224040, ENSG00000224043, ENSG00000224086, ENSG00000224167, ENSG00000224277, ENSG00000224311, ENSG00000224358, ENSG00000224418, ENSG00000224441, ENSG00000224458,
ENSG00000224467, ENSG00000224505, ENSG00000224535, ENSG00000224616, ENSG00000224637, ENSG00000224679, ENSG00000224786, ENSG00000224807, ENSG00000224887, ENSG00000225039, ENSG00000225138, ENSG00000225205, ENSG00000225264, ENSG00000225293, ENSG00000225398, ENSG00000225407, ENSG00000225446, ENSG00000225506, ENSG00000225511, ENSG00000225513, ENSG00000225521, ENSG00000225675, ENSG00000225727, ENSG00000225806, ENSG00000225850,
ENSG00000225871, ENSG00000225880, ENSG00000225914, ENSG00000225969, ENSG00000225975, ENSG00000225978, ENSG00000225979, ENSG00000225981, ENSG00000226045, ENSG00000226054, ENSG00000226074, ENSG00000226200, ENSG00000226239, ENSG00000226314, ENSG00000226330, ENSG00000226386, ENSG00000226419, ENSG00000226435, ENSG00000226553, ENSG00000226564, ENSG00000226659, ENSG00000226745, ENSG00000226747, ENSG00000226767, ENSG00000226803,
ENSG00000226819, ENSG00000226853, ENSG00000226856, ENSG00000226864, ENSG00000226886, ENSG00000226900, ENSG00000226933, ENSG00000226944, ENSG00000226945, ENSG00000226954, ENSG00000227036, ENSG00000227110, ENSG00000227141, ENSG00000227195, ENSG00000227398, ENSG00000227438, ENSG00000227513, ENSG00000227540, ENSG00000227543, ENSG00000227589, ENSG00000227671, ENSG00000227742, ENSG00000227775, ENSG00000227799, ENSG00000227946,
ENSG00000227953, ENSG00000227959, ENSG00000228015, ENSG00000228043, ENSG00000228144, ENSG00000228146, ENSG00000228175, ENSG00000228201, ENSG00000228265, ENSG00000228274, ENSG00000228288, ENSG00000228293, ENSG00000228322, ENSG00000228323, ENSG00000228327, ENSG00000228340, ENSG00000228350, ENSG00000228393, ENSG00000228404, ENSG00000228432, ENSG00000228485, ENSG00000228616, ENSG00000228624, ENSG00000228695, ENSG00000228702,
ENSG00000228703, ENSG00000228782, ENSG00000228791, ENSG00000228816, ENSG00000228903, ENSG00000228956, ENSG00000229068, ENSG00000229107, ENSG00000229167, ENSG00000229299, ENSG00000229388, ENSG00000229485, ENSG00000229539, ENSG00000229582, ENSG00000229590, ENSG00000229658, ENSG00000229666, ENSG00000229766, ENSG00000229836, ENSG00000229862, ENSG00000229931, ENSG00000229947, ENSG00000229970, ENSG00000230084, ENSG00000230091,
ENSG00000230124, ENSG00000230142, ENSG00000230157, ENSG00000230185, ENSG00000230337, ENSG00000230530, ENSG00000230555, ENSG00000230641, ENSG00000230658, ENSG00000230695, ENSG00000230866, ENSG00000230914, ENSG00000230955, ENSG00000231154, ENSG00000231160, ENSG00000231167, ENSG00000231188, ENSG00000231294, ENSG00000231304, ENSG00000231441, ENSG00000231513, ENSG00000231566, ENSG00000231643, ENSG00000231703, ENSG00000231770,
ENSG00000231793, ENSG00000231840, ENSG00000231856, ENSG00000231881, ENSG00000231909, ENSG00000231920, ENSG00000232065, ENSG00000232098, ENSG00000232104, ENSG00000232202, ENSG00000232298, ENSG00000232412, ENSG00000232480, ENSG00000232725, ENSG00000232882, ENSG00000232885, ENSG00000232912, ENSG00000232994, ENSG00000233038, ENSG00000233058, ENSG00000233203, ENSG00000233225, ENSG00000233246, ENSG00000233255, ENSG00000233272,
ENSG00000233313, ENSG00000233367, ENSG00000233396, ENSG00000233483, ENSG00000233529, ENSG00000233547, ENSG00000233639, ENSG00000233723, ENSG00000233797, ENSG00000233806, ENSG00000233825, ENSG00000233850, ENSG00000233871, ENSG00000233995, ENSG00000234261, ENSG00000234350, ENSG00000234494, ENSG00000234509, ENSG00000234604, ENSG00000234607, ENSG00000234636, ENSG00000234685, ENSG00000234709, ENSG00000234775, ENSG00000234816,
ENSG00000235042, ENSG00000235151, ENSG00000235189, ENSG00000235214, ENSG00000235501, ENSG00000235695, ENSG00000235790, ENSG00000235910, ENSG00000235943, ENSG00000235944, ENSG00000235994, ENSG00000236008, ENSG00000236017, ENSG00000236021, ENSG00000236107, ENSG00000236153, ENSG00000236200, ENSG00000236269, ENSG00000236355, ENSG00000236380, ENSG00000236514, ENSG00000236519, ENSG00000236617, ENSG00000236643, ENSG00000236658,
ENSG00000236677, ENSG00000236710, ENSG00000236869, ENSG00000236939, ENSG00000237021, ENSG00000237249, ENSG00000237276, ENSG00000237294, ENSG00000237298, ENSG00000237380, ENSG00000237436, ENSG00000237499, ENSG00000237517, ENSG00000237590, ENSG00000237637, ENSG00000237753, ENSG00000237786, ENSG00000237854, ENSG00000237945, ENSG00000237980, ENSG00000238045, ENSG00000238058, ENSG00000238085, ENSG00000238123, ENSG00000238132,
ENSG00000238164, ENSG00000238166, ENSG00000238279, ENSG00000238287, ENSG00000238290, ENSG00000239256, ENSG00000239435, ENSG00000239445, ENSG00000239500, ENSG00000239569, ENSG00000239881, ENSG00000239911, ENSG00000239919, ENSG00000239941, ENSG00000240006, ENSG00000240050, ENSG00000240063, ENSG00000240338, ENSG00000240429, ENSG00000240790, ENSG00000240875, ENSG00000241889, ENSG00000241990, ENSG00000242073, ENSG00000242136,
ENSG00000242147, ENSG00000242242, ENSG00000242337, ENSG00000242683, ENSG00000242686, ENSG00000242797, ENSG00000243024, ENSG00000243621, ENSG00000243766, ENSG00000244036, ENSG00000244239, ENSG00000244301, ENSG00000244490, ENSG00000244513, ENSG00000244560, ENSG00000244627, ENSG00000244649, ENSG00000244879, ENSG00000245059, ENSG00000245156, ENSG00000245281, ENSG00000245322, ENSG00000245468, ENSG00000245526, ENSG00000245552,
ENSG00000245750, ENSG00000245768, ENSG00000245904, ENSG00000245910, ENSG00000245958, ENSG00000246095, ENSG00000246250, ENSG00000246263, ENSG00000246323, ENSG00000246334, ENSG00000246560, ENSG00000246877, ENSG00000246889, ENSG00000246982, ENSG00000247199, ENSG00000247324, ENSG00000247699, ENSG00000247735, ENSG00000248015, ENSG00000248092, ENSG00000248101, ENSG00000248121, ENSG00000248235, ENSG00000248275, ENSG00000248278,
ENSG00000248397, ENSG00000248503, ENSG00000248587, ENSG00000248767, ENSG00000248916, ENSG00000248925, ENSG00000248996, ENSG00000249085, ENSG00000249116, ENSG00000249141, ENSG00000249240, ENSG00000249330, ENSG00000249435, ENSG00000249494, ENSG00000249572, ENSG00000249650, ENSG00000249673, ENSG00000249740, ENSG00000249741, ENSG00000249773, ENSG00000249846, ENSG00000249852, ENSG00000249898, ENSG00000249967, ENSG00000249996,
ENSG00000250039, ENSG00000250061, ENSG00000250222, ENSG00000250238, ENSG00000250264, ENSG00000250271, ENSG00000250282, ENSG00000250299, ENSG00000250309, ENSG00000250417, ENSG00000250432, ENSG00000250448, ENSG00000250600, ENSG00000250622, ENSG00000250634, ENSG00000250644, ENSG00000250654, ENSG00000250770, ENSG00000250938, ENSG00000251015, ENSG00000251151, ENSG00000251161, ENSG00000251298, ENSG00000251322, ENSG00000251396,
ENSG00000251461, ENSG00000251467, ENSG00000251604, ENSG00000252139, ENSG00000252211, ENSG00000253133, ENSG00000253320, ENSG00000253390, ENSG00000253395, ENSG00000253552, ENSG00000253582, ENSG00000253603, ENSG00000253618, ENSG00000253633, ENSG00000253653, ENSG00000253669, ENSG00000253695, ENSG00000253720, ENSG00000253755, ENSG00000253799, ENSG00000253917, ENSG00000254013, ENSG00000254027, ENSG00000254064, ENSG00000254333,
ENSG00000254483, ENSG00000254553, ENSG00000254610, ENSG00000254635, ENSG00000254678, ENSG00000254692, ENSG00000254732, ENSG00000254762, ENSG00000254860, ENSG00000254929, ENSG00000254973, ENSG00000255045, ENSG00000255054, ENSG00000255085, ENSG00000255093, ENSG00000255104, ENSG00000255121, ENSG00000255136, ENSG00000255139, ENSG00000255145, ENSG00000255182, ENSG00000255234, ENSG00000255236, ENSG00000255254, ENSG00000255292,
ENSG00000255432, ENSG00000255439, ENSG00000255507, ENSG00000255508, ENSG00000255517, ENSG00000255552, ENSG00000255568, ENSG00000255575, ENSG00000255585, ENSG00000255663, ENSG00000255835, ENSG00000255872, ENSG00000255921, ENSG00000255992, ENSG00000256028, ENSG00000256030, ENSG00000256035, ENSG00000256073, ENSG00000256206, ENSG00000256248, ENSG00000256343, ENSG00000256377, ENSG00000256540, ENSG00000256566, ENSG00000256591,
ENSG00000256594, ENSG00000256632, ENSG00000256646, ENSG00000256742, ENSG00000256825, ENSG00000256861, ENSG00000256950, ENSG00000256966, ENSG00000256982, ENSG00000257052, ENSG00000257129, ENSG00000257135, ENSG00000257155, ENSG00000257252, ENSG00000257327, ENSG00000257355, ENSG00000257433, ENSG00000257545, ENSG00000257582, ENSG00000257622, ENSG00000257666, ENSG00000257718, ENSG00000257800, ENSG00000257808, ENSG00000257830,
ENSG00000257839, ENSG00000257921, ENSG00000257935, ENSG00000258017, ENSG00000258072, ENSG00000258101, ENSG00000258186, ENSG00000258256, ENSG00000258271, ENSG00000258285, ENSG00000258311, ENSG00000258325, ENSG00000258384, ENSG00000258446, ENSG00000258457, ENSG00000258465, ENSG00000258539, ENSG00000258569, ENSG00000258633, ENSG00000258653, ENSG00000258655, ENSG00000258658, ENSG00000258665, ENSG00000258674, ENSG00000258728,
ENSG00000258790, ENSG00000258793, ENSG00000258881, ENSG00000258900, ENSG00000258924, ENSG00000258957, ENSG00000259053, ENSG00000259054, ENSG00000259066, ENSG00000259080, ENSG00000259098, ENSG00000259132, ENSG00000259164, ENSG00000259215, ENSG00000259275, ENSG00000259280, ENSG00000259316, ENSG00000259319, ENSG00000259346, ENSG00000259347, ENSG00000259349, ENSG00000259353, ENSG00000259363, ENSG00000259409, ENSG00000259424,
ENSG00000259461, ENSG00000259467, ENSG00000259515, ENSG00000259522, ENSG00000259595, ENSG00000259603, ENSG00000259641, ENSG00000259685, ENSG00000259687, ENSG00000259717, ENSG00000259738, ENSG00000259784, ENSG00000259788, ENSG00000259826, ENSG00000259827, ENSG00000259843, ENSG00000259863, ENSG00000259867, ENSG00000259910, ENSG00000259943, ENSG00000260000, ENSG00000260018, ENSG00000260093, ENSG00000260101, ENSG00000260148,
ENSG00000260156, ENSG00000260170, ENSG00000260213, ENSG00000260219, ENSG00000260233, ENSG00000260249, ENSG00000260274, ENSG00000260281, ENSG00000260282, ENSG00000260285, ENSG00000260338, ENSG00000260340, ENSG00000260342, ENSG00000260352, ENSG00000260404, ENSG00000260430, ENSG00000260493, ENSG00000260498, ENSG00000260519, ENSG00000260526, ENSG00000260537, ENSG00000260565, ENSG00000260572, ENSG00000260584, ENSG00000260608,
ENSG00000260641, ENSG00000260657, ENSG00000260669, ENSG00000260702, ENSG00000260714, ENSG00000260729, ENSG00000260735, ENSG00000260778, ENSG00000260806, ENSG00000260874, ENSG00000260908, ENSG00000260924, ENSG00000260927, ENSG00000260992, ENSG00000261002, ENSG00000261029, ENSG00000261067, ENSG00000261071, ENSG00000261130, ENSG00000261147, ENSG00000261197, ENSG00000261202, ENSG00000261215, ENSG00000261220, ENSG00000261242,
ENSG00000261420, ENSG00000261423, ENSG00000261427, ENSG00000261431, ENSG00000261437, ENSG00000261439, ENSG00000261459, ENSG00000261485, ENSG00000261487, ENSG00000261514, ENSG00000261553, ENSG00000261575, ENSG00000261595, ENSG00000261614, ENSG00000261691, ENSG00000261717, ENSG00000261804, ENSG00000261832, ENSG00000261884, ENSG00000261886, ENSG00000262099, ENSG00000262304, ENSG00000262481, ENSG00000262539, ENSG00000262587,
ENSG00000262633, ENSG00000262660, ENSG00000262681, ENSG00000262879, ENSG00000263020, ENSG00000263063, ENSG00000263212, ENSG00000263293, ENSG00000263307, ENSG00000263345, ENSG00000263453, ENSG00000263551, ENSG00000263585, ENSG00000263620, ENSG00000263627, ENSG00000263788, ENSG00000263809, ENSG00000263884, ENSG00000263917, ENSG00000264070, ENSG00000264187, ENSG00000264300, ENSG00000264431, ENSG00000264443, ENSG00000264538,
ENSG00000264545, ENSG00000264589, ENSG00000264644, ENSG00000264655, ENSG00000264668, ENSG00000264714, ENSG00000264860, ENSG00000264914, ENSG00000264920, ENSG00000265008, ENSG00000265028, ENSG00000265257, ENSG00000265342, ENSG00000265451, ENSG00000265690, ENSG00000265799, ENSG00000265818, ENSG00000266013, ENSG00000266441, ENSG00000266473, ENSG00000266648, ENSG00000266904, ENSG00000266929, ENSG00000266933, ENSG00000266950,
ENSG00000266969, ENSG00000267001, ENSG00000267036, ENSG00000267047, ENSG00000267048, ENSG00000267059, ENSG00000267110, ENSG00000267121, ENSG00000267140, ENSG00000267261, ENSG00000267265, ENSG00000267278, ENSG00000267280, ENSG00000267282, ENSG00000267299, ENSG00000267303, ENSG00000267321, ENSG00000267322, ENSG00000267334, ENSG00000267336, ENSG00000267395, ENSG00000267416, ENSG00000267436, ENSG00000267475, ENSG00000267477,
ENSG00000267530, ENSG00000267532, ENSG00000267533, ENSG00000267598, ENSG00000267647, ENSG00000267662, ENSG00000267676, ENSG00000267699, ENSG00000267725, ENSG00000267740, ENSG00000267750, ENSG00000267751, ENSG00000267778, ENSG00000267827, ENSG00000267852, ENSG00000267858, ENSG00000267905, ENSG00000267952, ENSG00000267980, ENSG00000267986, ENSG00000268061, ENSG00000268107, ENSG00000268133, ENSG00000268173, ENSG00000268230,
ENSG00000268361, ENSG00000268364, ENSG00000268400, ENSG00000268533, ENSG00000268614, ENSG00000268723, ENSG00000268744, ENSG00000268750, ENSG00000268751, ENSG00000268784, ENSG00000268858, ENSG00000268870, ENSG00000268889, ENSG00000269019, ENSG00000269032, ENSG00000269054, ENSG00000269095, ENSG00000269139, ENSG00000269242, ENSG00000269303, ENSG00000269388, ENSG00000269403, ENSG00000269469, ENSG00000269533, ENSG00000269590,
ENSG00000269646, ENSG00000269749, ENSG00000269859, ENSG00000269921, ENSG00000269954, ENSG00000269961, ENSG00000270136, ENSG00000270149, ENSG00000270177, ENSG00000270299, ENSG00000270316, ENSG00000270330, ENSG00000270344, ENSG00000270412, ENSG00000270419, ENSG00000270504, ENSG00000270604, ENSG00000270673, ENSG00000270754, ENSG00000270761, ENSG00000270775, ENSG00000270876, ENSG00000270929, ENSG00000270982, ENSG00000271040,
ENSG00000271099, ENSG00000271119, ENSG00000271200, ENSG00000271275, ENSG00000271335, ENSG00000271380, ENSG00000271443, ENSG00000271474, ENSG00000271538, ENSG00000271576, ENSG00000271581, ENSG00000271707, ENSG00000271711, ENSG00000271714, ENSG00000271727, ENSG00000271741, ENSG00000271784, ENSG00000271853, ENSG00000271855, ENSG00000271857, ENSG00000271888, ENSG00000271938, ENSG00000271991, ENSG00000272057, ENSG00000272068,
ENSG00000272078, ENSG00000272081, ENSG00000272086, ENSG00000272104, ENSG00000272145, ENSG00000272146, ENSG00000272192, ENSG00000272205, ENSG00000272259, ENSG00000272273, ENSG00000272299, ENSG00000272384, ENSG00000272410, ENSG00000272438, ENSG00000272459, ENSG00000272502, ENSG00000272523, ENSG00000272524, ENSG00000272525, ENSG00000272556, ENSG00000272562, ENSG00000272645, ENSG00000272647, ENSG00000272657, ENSG00000272662,
ENSG00000272663, ENSG00000272677, ENSG00000272693, ENSG00000272721, ENSG00000272734, ENSG00000272741, ENSG00000272752, ENSG00000272762, ENSG00000272822, ENSG00000272853, ENSG00000272869, ENSG00000272888, ENSG00000272894, ENSG00000272896, ENSG00000272916, ENSG00000272931, ENSG00000272933, ENSG00000272969, ENSG00000272980, ENSG00000272994, ENSG00000273004, ENSG00000273015, ENSG00000273025, ENSG00000273049, ENSG00000273084,
ENSG00000273106, ENSG00000273154, ENSG00000273155, ENSG00000273179, ENSG00000273184, ENSG00000273189, ENSG00000273217, ENSG00000273249, ENSG00000273269, ENSG00000273270, ENSG00000273340, ENSG00000273341, ENSG00000273345, ENSG00000273432, ENSG00000273571, ENSG00000273596, ENSG00000273674, ENSG00000273677, ENSG00000273796, ENSG00000273908, ENSG00000273961, ENSG00000274167, ENSG00000274259, ENSG00000274269, ENSG00000274322,
ENSG00000274430, ENSG00000274468, ENSG00000274605, ENSG00000274730, ENSG00000274760, ENSG00000274798, ENSG00000274874, ENSG00000274915, ENSG00000274922, ENSG00000275038, ENSG00000275069, ENSG00000275198, ENSG00000275294, ENSG00000275372, ENSG00000275468, ENSG00000275559, ENSG00000275613, ENSG00000275645, ENSG00000275646, ENSG00000275674, ENSG00000275875, ENSG00000275944, ENSG00000275948, ENSG00000276015, ENSG00000276087,
ENSG00000276089, ENSG00000276116, ENSG00000276141, ENSG00000276179, ENSG00000276229, ENSG00000276302, ENSG00000276431, ENSG00000276528, ENSG00000276538, ENSG00000276570, ENSG00000276609, ENSG00000276771, ENSG00000276784, ENSG00000276949, ENSG00000277108, ENSG00000277112, ENSG00000277119, ENSG00000277142, ENSG00000277311, ENSG00000277357, ENSG00000277427, ENSG00000277460, ENSG00000277502, ENSG00000277599, ENSG00000277602,
ENSG00000277809, ENSG00000277830, ENSG00000277957, ENSG00000277971, ENSG00000277986, ENSG00000278013, ENSG00000278050, ENSG00000278144, ENSG00000278200, ENSG00000278217, ENSG00000278334, ENSG00000278404, ENSG00000278736, ENSG00000278822, ENSG00000278922, ENSG00000278952, ENSG00000278957, ENSG00000278966, ENSG00000279021, ENSG00000279035, ENSG00000279048, ENSG00000279063, ENSG00000279069, ENSG00000279073, ENSG00000279114,
ENSG00000279140, ENSG00000279161, ENSG00000279172, ENSG00000279198, ENSG00000279227, ENSG00000279257, ENSG00000279259, ENSG00000279283, ENSG00000279306, ENSG00000279363, ENSG00000279369, ENSG00000279372, ENSG00000279407, ENSG00000279441, ENSG00000279446, ENSG00000279491, ENSG00000279569, ENSG00000279576, ENSG00000279584, ENSG00000279599, ENSG00000279601, ENSG00000279602, ENSG00000279605, ENSG00000279609, ENSG00000279613
